# negative regulation of type I interferon production

Organism: Homo sapiens
Source: miEAA, miRPathDB GO Biological process mature

microRNAs (2):
hsa-miR-1255a, hsa-miR-1255b-5p
